Organism: Homo sapiens
Source: Human Phenotype Ontology gene annotations

Genes with this phenotype in their diseases (1):
- ADA2 (adenosine deaminase 2): Sneddon syndrome (ORPHA:820, occasional)

Phenotype: Central retinal artery occlusion
Blockage of the main artery in the retina. In the acute phase, the fundus may show cherry red spot and stasis of retinal flow. The typical presentation is one of profound monocular visual loss.
Identifier: HP:0025342
Parent terms: is a Abnormality of central retinal artery
